Organism: Homo sapiens
Source: miEAA, miRPathDB GO Biological process mature

microRNAs (1):
- hsa-miR-27a-3p

microRNA set: regulation of glutathione biosynthetic process
